# membranoproliferative glomerulonephritis

Organism: Mus musculus
Source: Alliance of Genome Resources disease annotations
Evidence codes: IEA electronic annotation; TAS traceable author statement

Chronic glomerulonephritis characterized histologically by proliferation of MESANGIAL CELLS, increase in the MESANGIAL EXTRACELLULAR MATRIX, and a thickening of the glomerular capillary walls. This may appear as a primary disorder or secondary to other diseases including infections and autoimmune disease SYSTEMIC LUPUS ERYTHEMATOSUS. Various subtypes are classified by their abnormal ultrastructures and immune deposits. Hypocomplementemia is a characteristic feature of all types of MPGN.

Associated genes (22):
- Ccl2 (C-C motif chemokine ligand 2): implicated via orthology, IEA based on Ccl2 (Rno)
- Ccr6 (C-C motif chemokine receptor 6): marker via orthology, IEA based on Ccr6 (Rno)
- Pfn1 (profilin 1): implicated via orthology, IEA based on Pfn1 (Rno)
- Tgfbr2 (transforming growth factor, beta receptor II): implicated via orthology, IEA based on Tgfbr2 (Rno)
- Ccn2 (cellular communication network factor 2): marker via orthology, IEA based on Ccn2 (Rno)
- Cfhr4 (complement factor H-related 4): implicated via orthology, IEA based on CFH (Hsa)
- Il1b (interleukin 1 beta): implicated via orthology, IEA based on Il1b (Rno)
- Sparc (secreted acidic cysteine rich glycoprotein): marker via orthology, IEA based on Sparc (Rno)
- Ep300 (E1A binding protein p300): implicated via orthology, IEA based on Ep300 (Rno)
- Cdk2 (cyclin dependent kinase 2): implicated via orthology, IEA based on Cdk2 (Rno)
- Tslp (thymic stromal lymphopoietin): implicated, TAS (Tg(Lck-Tslp)1Chea) PMID:11733384
- Fn1 (fibronectin 1): implicated via orthology, IEA based on FN1 (Hsa) | marker via orthology, IEA based on Fn1 (Rno)
- Edn1 (endothelin 1): implicated via orthology, IEA based on Edn1 (Rno)
- Angpt2 (angiopoietin 2): marker via orthology, IEA based on Angpt2 (Rno)
- Cdkn1b (cyclin dependent kinase inhibitor 1B): marker via orthology, IEA based on Cdkn1b (Rno)
- F5 (coagulation factor V): implicated via orthology, IEA based on F5 (Rno)
- Cxcr1 (C-X-C motif chemokine receptor 1): marker via orthology, IEA based on Cxcr1 (Rno)
- C3 (complement component 3): implicated, TAS (C3<tm2(C3)Lgmo>) PMID:33288630
- Prf1 (perforin 1 (pore forming protein)): marker via orthology, IEA based on Prf1 (Rno)
- Cfh (complement component factor h): implicated via orthology, IEA based on CFH (Hsa) | implicated, TAS (Cfh<tm1Mbo>) PMID:12091909
- Cfb (complement factor B): implicated via orthology, IEA based on CFB (Hsa)
- Myoc (myocilin): marker via orthology, IEA based on Myoc (Rno)

Further genes annotated to more specific terms (2):
- Dgke (diacylglycerol kinase, epsilon)
- Sox18 (SRY (sex determining region Y)-box 18)

Identifier: DOID:2920
Synonyms: chronic glomerulonephritis, lobular; Dense Deposit Disease; Hypocomplementemic Glomerulonephritis; lobular glomerulonephritis; Membranoproliferative Glomerulonephritis, Type I; Mesangiocapillary Glomerulonephritis
Parent terms: is a immune system disease; is a Chronic Mesangial Proliferative Glomerulonephritis
Child terms with annotated genes: nephrotic syndrome type 7 (1); hypotrichosis-lymphedema-telangiectasia-renal defect syndrome (1)
